# Slc25a37

Organism: Mus musculus
Source: miEAA, miRTarBase mature

microRNAs (2):
mmu-miR-3082-3p, mmu-miR-362-5p
